microRNA set: CD4 receptor binding (GO:0042609)
Species: Homo sapiens
Database: miEAA, GO Annotations indirect mature

microRNAs (110):
hsa-miR-103a-3p hsa-miR-10a-5p hsa-miR-1178-3p hsa-miR-1224-5p hsa-miR-124-3p hsa-miR-1250-3p hsa-miR-125a-3p hsa-miR-1267 hsa-miR-1288-5p hsa-miR-129-5p hsa-miR-1295b-3p hsa-miR-1304-5p hsa-miR-130b-5p hsa-miR-132-3p hsa-miR-141-5p hsa-miR-148a-5p hsa-miR-153-5p hsa-miR-15a-3p hsa-miR-15b-5p hsa-miR-16-5p hsa-miR-18a-3p hsa-miR-19a-3p hsa-miR-203b-3p hsa-miR-204-5p hsa-miR-211-5p
hsa-miR-22-5p hsa-miR-26a-1-3p hsa-miR-26a-2-3p hsa-miR-30a-5p hsa-miR-30b-5p hsa-miR-30c-5p hsa-miR-30d-5p hsa-miR-30e-5p hsa-miR-3121-3p hsa-miR-3148 hsa-miR-3150b-3p hsa-miR-3164 hsa-miR-3183 hsa-miR-335-3p hsa-miR-335-5p hsa-miR-33a-3p hsa-miR-367-5p hsa-miR-378a-5p hsa-miR-382-5p hsa-miR-3915 hsa-miR-3934-3p hsa-miR-3934-5p hsa-miR-3978 hsa-miR-425-5p hsa-miR-431-5p
hsa-miR-4326 hsa-miR-4421 hsa-miR-4635 hsa-miR-4680-5p hsa-miR-4689 hsa-miR-4717-5p hsa-miR-4723-3p hsa-miR-4753-3p hsa-miR-4755-5p hsa-miR-4757-5p hsa-miR-4762-5p hsa-miR-4784 hsa-miR-495-5p hsa-miR-5006-3p hsa-miR-502-5p hsa-miR-506-5p hsa-miR-520f-5p hsa-miR-526b-5p hsa-miR-5584-3p hsa-miR-5692a hsa-miR-5696 hsa-miR-5699-3p hsa-miR-5701 hsa-miR-5704 hsa-miR-574-5p
hsa-miR-578 hsa-miR-579-3p hsa-miR-593-3p hsa-miR-6124 hsa-miR-623 hsa-miR-627-3p hsa-miR-628-5p hsa-miR-640 hsa-miR-664b-3p hsa-miR-6731-3p hsa-miR-6744-3p hsa-miR-6769b-3p hsa-miR-6780a-3p hsa-miR-6790-3p hsa-miR-6817-3p hsa-miR-6818-3p hsa-miR-6820-3p hsa-miR-6821-3p hsa-miR-6832-3p hsa-miR-6858-5p hsa-miR-6867-5p hsa-miR-6873-3p hsa-miR-6875-3p hsa-miR-6878-3p hsa-miR-6881-3p
hsa-miR-6888-5p hsa-miR-6895-3p hsa-miR-7110-3p hsa-miR-7111-3p hsa-miR-7158-3p hsa-miR-764 hsa-miR-7855-5p hsa-miR-8055 hsa-miR-892c-5p hsa-miR-99a-5p
